Organism: Candida albicans SC5314
Source: Gene Ontology annotations
Aspect: molecular function
Evidence codes: IBA biological aspect of ancestor; IDA direct assay; IEA electronic annotation

Genes annotated directly (2):
- ALA1 (alanine--tRNA ligase): enables, IBA
- CDC60 (leucine--tRNA ligase): enables, IDA PMID:23969415; IEA

Genes annotated directly: enables, IEA (5):
- CAALFM_C703660CA (proline--tRNA ligase)
- CAALFM_CR03400WA (isoleucine--tRNA ligase)
- ILS1 (isoleucine--tRNA ligase)
- NAM2 (leucine--tRNA ligase)
- VAS1 (valine--tRNA ligase)

Further genes annotated to more specific terms (3):
- CAALFM_C112240CA (putative alanine--tRNA ligase)
- CAALFM_C302880WA (uncharacterized protein)
- DTD2

GO term: aminoacyl-tRNA deacylase activity
The hydrolysis of an incorrectly aminoacylated tRNA.
Identifier: GO:0002161
Synonyms: aminoacyl-tRNA editing activity
Parent terms: is a carboxylic ester hydrolase activity; is a catalytic activity, acting on a tRNA; is a deacylase activity
Child terms with annotated genes: Ser-tRNA(Ala) deacylase activity (1); D-aminoacyl-tRNA deacylase activity (2)
